Organism: Rattus norvegicus
Source: Rat Genome Database disease ontology annotations
Evidence codes: ISO sequence orthology

Genes annotated directly (1):
- Rest (RE1-silencing transcription factor): ISO from ClinVar PMID:25741868 | susceptibility, ISO from OMIM

Disease: gingival fibromatosis 5
A gingival fibromatosis that is characterized by slowly progressive fibrous enlargement of the keratinized gingival tissues and that has material basis in heterozygous mutation in the REST gene on chromosome 4q12.
Identifier: DOID:0080280
Synonyms: GGF5; GINGF5; hereditary gingival fibromatosis 5; HGF5
Parent terms: is a autosomal dominant disease; is a gingival fibromatosis
